# ZIK1 (zinc finger protein interacting with K protein 1)

Organism: Homo sapiens
Source: ChEA3 tissue library, other lower GI
Content: genes co-expressed with the factor in samples of this tissue

Co-expressed genes (300):
PYGO1, ZNF518B, ST6GALNAC3, MIB1, ZNF644, HECTD2, CAND1, PEG3, SMAD5, CCDC88A, ACVR2B, ZNF229, PTBP2, ZNF594, LRP6, SAMTOR, PPIP5K2, MATR3, KLF12, ATF7IP, SENP6, UBE3A, ZGRF1, BMPR1A, RIF1,
SP4, ANKRD50, ZZZ3, ZNF354C, ZNF678, PDE5A, HFM1, INPP5F, RTTN, PGAP1, TUSC3, POU2F1, ZNF235, N4BP2, ZDBF2, MSH6, PLAG1, ARHGAP28, XPO4, ZYG11B, PPP1R12A, SMARCAD1, XPO1, TET1, ATP7A,
CDK14, PCNX4, SP3, ZNF627, DCAF16, HACE1, LIFR, ZNF148, ZFP1, RO60, SPRED1, CASD1, PCDH18, ZNF772, TBL1XR1, STOX2, DZIP3, ZNF300, DCP2, NOVA1, TAS2R31, SMAD4, ZNF286A, CEP85L, ZNF484,
CNTNAP2, PCM1, RARB, RBL1, FIGNL1, KNTC1, PTAR1, CEP170, INTS6L, MEX3C, RLIM, CPSF6, TAS2R19, LRRN3, ZBTB37, RCBTB2, ZNF638, ZNF711, RAD21, ZNF84, ZNF300P1, RLF, RBM26, ZNF709, TAF2,
TNPO1, CCDC14, TOPBP1, ZNF510, RBM12, FUBP1, NEDD1, BRIP1, CENPI, MAP2K4, NLGN1, NHLRC2, FLRT2, RP11-536C10.3, ZNF12, NUP58, ARL5B, SMARCA5, ZEB2, SEMA3D, BRAF, ARHGAP19, ZMYM2, STAG1, DNA2,
CEP78, GMPS, TOGARAM1, SMARCA1, KLHL15, OGN, GPR180, FRS2, HLTF, ACAP2, ARID2, ZBTB44, TMEM106B, ZC3H11A, SNX13, NAP1L3, MPDZ, CLASP2, TRIM33, DICER1, TOP2B, EPM2AIP1, BRCA2, CDK6, RFTN2,
ZFP62, TMPO, POT1, SACS, QSER1, LIN54, EPC2, SEPTIN7, MED23, EFCAB7, PTPN4, ZMYM1, ZNF624, HCFC2, PTPRD, ZNF227, POLA1, BCLAF1, LATS1, DMTF1, ZFR, KNL1, PHACTR2P1, BRWD1, CEP97,
G2E3, ASPM, USP37, SPAST, ZNF184, CEP120, NSD3, ZNF112, GPSM2, GPRASP2, ZNF260, CHML, PDS5A, THAP12, ZNF334, MED13, WNK3, LNPEP, MAP3K7, KITLG, CACHD1, ZNF45, KLHL4, ZNF521, ATF2,
NUDT4, PHF3, RNF169, ZSCAN12, ZBTB41, AQR, TIA1, EML5, ZNF660, GPAM, MSH2, DYRK1A, HECTD1, ASCL1, ZDHHC17, ADGRB3, RICTOR, GAS2, CNTNAP3B, PCDH15, RP11-382A20.3, KLHL11, NCBP1, HNRNPLL, ZNF451,
STAG2, KATNAL1, POGLUT3, KLHL7, ZNF141, RBPJ, ZNF614, HAUS6, PUS7L, PHC3, OSBPL8, ZNF776, GPBP1, LNPK, AKAP11, ZNF17, TRIM23, RAP2A, BRWD3, SESN3, ZNF780B, NRXN1, WDR36, TPR, SLITRK2,
CHD1, ZNF441, ZNF254, HECW2, CDC27, SUV39H2, ADGRL3, MYO1B, DHX15, NEXMIF, ZNF697, CADM2, TAS2R15P, GAS2L3, DYNC2H1, ZNF732, RBMS3, ATP11C, MBOAT2, SLITRK6, KCNT2, MRPS30, NUP54, FAT4, RALGPS2,
ATRNL1, FANCM, ALG10B, ZC3H11D, TAS2R64P, RBBP9, ZNF43, ARHGAP5, ZNF33B, EIF4B, FER, PCDH9, ST6GAL2, GYPB, VEZF1, ZNF207, FZD3, ZFYVE9, MPHOSPH9, REST, SF3B1, ZMYM4, APPBP2, ICE2, CNOT7
